H3K4me3 heart mm9 (part 2 of 2)
Mus musculus, Enrichr library ENCODE Histone Modifications 2015

Set type: genes marked by a histone modification in a cell type, from ChIP-seq
Resource: http://genome.ucsc.edu/ENCODE/downloads.html

Genes, continued:
Oxld1, Spryd4, Tsacc, Tec, Raet1a, Ndufb11, Zyg11a, Cldn23, B3glct, Kif6, Zfp553, Vps28, Col12a1, Rbak, Slc25a17, Rpe, Pcmt1, Phtf1, Fmnl2, Gm13446, Sp9, Sh3bp5, Cibar1, H2bc22, Plekha6,
Antxr2, Gstm2, Gpx7, Shisa3, Tex9, Atp6v1e1, Lrif1, Gjd2os, Pxmp4, Epha10, Klf14, Pcdhgb7, Khdrbs2, Mctp1, Laptm4b, Zfp948, L3mbtl1, Pkp1, Gm11627, 4921536K21Rik, Brinp2, Ift22, Slc15a1, Tecpr1, Rnf217,
Hpgd, Wdr17, Zfp963, Aars1, Tfap2c, Itfg1, Zdhhc20, Zfp26, Lmbrd2, Lysmd3, Tmem182, Echdc1, Kif5c, Ctsz, Chrdl1, Pnp2, Meox1, Grap, Pak4, Zfp266, Myo3a, Ctla2a, 9130008F23Rik, Slc7a14, Arhgap28,
Zbtb45, Psmb1, Neurl3, 6230400D17Rik, Mir100hg, Qrfprl, Platr22, 2500004C02Rik, Pfdn6, Shcbp1l, Pfdn1, Harbi1, Gm4285, Tceal5, Sertad3, Gm14325, Rorc, Alg9, Serpinb9, Dusp22, Ipo11, Cfap69, Mt2, Fam3a, Tcf7l1,
Slc35a1, Daw1, Egfr, Fars2, Alkbh3, Dus1l, AA414768, Rpusd3, Arf3, Vangl2, Ppp1r37, Igsf9, Rhbdl1, Stap2, Serpinb6b, Acyp2, Prr12, Slc4a11, Ppp1r2-ps3, Selenbp1, Acss2, Pcdhgb5, Nrg2, Eed, Metrn,
Zfp974, Mir128-2, Zfp867, BC030307, Mpv17l, Zfp994, Efcc1, Slc10a4-ps, Dgka, Mmgt1, Kat5, Fam241b, Ccdc112, Bcl2l1, Zfp114, Mrpl43, Zfp738, Idh3g, Rreb1, Slc29a3, Cacnb1, Mir574, Rad23a, Ttll3, Dhx30,
Dock8, Pcdhgb4, Sec11a, Zfp27, Nphp1, Extl1, Stap1, Gm16386, H2-T23, Taf11, Paqr5, Sct, Mob2, Limk1, Trmt5, Kcnk15, Zfp85, Trib3, Cited1, Snhg11, Mgmt, Hoxa3, Itm2a, Fasn, Ell3,
Gm17745, Tfpi2, Pou4f3, Noc4l, Sema6a, Gsdmd, Fbxo48, Smim43, Kantr, Cwh43, Syn1, Utp11, Zfp414, Mir212, Wdr91, Zfp273, Gde1, AI593442, Sema4g, Gabpa, Arhgef16, Cxcr4, Zfp458, Ncs1, Slc25a46,
Sult1a1, Npat, 4930520O04Rik, Nsfl1c, Cenpn, Rasal1, Snrnp35, Zfp688, Slc9d1, Prr15, Hsd17b10, Pou2f2, Tert, Lancl1, Rasgrf2, Phldb3, Trmt10b, Hoxb7, Sec11c, Kcnc4, Mvb12a, Nrsn2, Fzd9, Ptch1, Clstn2,
Dysf, Nsg1, Dock1, Sirt7, Gabre, Efhb, Pkhd1l1, Gm973, Rev1, Parp11, Zswim5, Slc25a53, Vps53, Ccdc138, Uxt, Htr4, Ksr2, Clk4, Trmt2b, Pgpep1l, Crhr2, Parp2, Cwc22, Oxct2b, Bbs4,
Rsph4a, Marchf10, Mrpl16, Npas2, Gcc2, Gng4, Gabarap, Eif3f, Lacc1, Fhit, Shc4, Gpr162, Irx6, Pgghg, Miga1, Tmem87b, Xrcc3, Fam162a, Vac14, Rassf1, Ccdc110, Pole4, Nol3, Arc, Bola2, Lancl3,
Slc7a11, Sgk1, Scamp5, Farsb, Akap19, Zfp975, Shq1, Ildr2, Kifc1, Gpat3, Pick1, Pdgfb, Stk35os1, Ankrd10, Nfkbid, Deptor, Gm20556, Iigp1c, Fam3c, Il34, Scg5, Dnajc2, Tnfrsf23, Ankrd54, Pcdhga2,
B4galnt3, Dgat1, Zfp473, Scand1, Pbk, Zfp300, Drc2, Phf1, Cpox, Rrp36, D130043K22Rik, Akirin2, Cryz, Synj1, Tom1l1, Mkks, Zfp322a, Gata5, Cyp51, Iba57, Erfe, Sv2a, Patj, Cox16, C130026L21Rik,
Spata2l, Mrpl42, Nr1h3, H2-Q4, Sec13, Pak3, Gtf3c3, Vat1l, Galnt11, Trdmt1, Nudcd1, Fam98b, Eif5a, Adap2, C1ql3, Itga9, Stk26, H2-M3, Psmb8, Cmtr2, Cimap1b, Tsn, Sorcs1, Efcab12, Atp12a,
Zfp599, Fbxl21, Ndufa1, 6430571L13Rik, Espl1, Tmem196, Bpgm, Plek2, Ggps1, Mlkl, Ppp1r14a, Copb2, AA387883, Dhtkd1, Pabpc4l, Tinf2, Nat2, Prr14, Zfp712, Hpf1, Nbea, Ppp1r42, Telo2, Erap1, Ssr2,
Ccdc51, Zfand6, Arhgef37, Dlat, Insc, Dhx57, Lrrc63, Sim2, Nob1, Nudt5, Kcnh2, Fut8, Kcnj8, Palld, Med11, Mir199b, Csnk2a2, Tars1, Dgkb, 2610316D01Rik, Zik1, Gulo, Vta1, Rps6kb2, Dhdh,
Rps27, Pim1, Cyp26a1, Pggt1b, Rbsn, Zfp40, Alpk2, Cimip5, A730008H23Rik, Slc35e3, Clca1, Psmg3, Fbn2, Gtf3c6, Pde6d, Anxa1, Pced1a, Cep41, RAB1, Snx2, P2ry14, Zfp799, Tll1, Gpr68, Cyyr1,
Col7a1, Calcb, Rps27rt, Nek7, Orc1, Ca5b, Snhg5, Ccdc86, Osr2, Plppr5, Plin5, Atp5mc2, Camk2n1, Sec62, Gm9958, Qrfpr, Marchf1, Atxn1, Tcp11l1, Tmbim1, Prpf3, Lrp3, Zfp93, Tma16, Gbx2,
Sh3glb2, Grb14, Znrd2, Gucy1a2, BC089491, Esr2, H2ac6, Mir707, Nop53, Tbl2, Lrrc57, Cnot6l, 4831440E17Rik, Aco1, C87436, Napg, Dnah1, Ccz1, Fosl1, Ppp1r3c, Foxred2, Dmac1, Cgas, Nme5, Vcf2,
Tmem125, Ntn4, Tmem208, Gm12409, Crat, Dnajc6, Ramp1, Trps1, Mtln, Slc67a2, Dennd4a, Lrig1, Yju2b, Cdc25a, Prxl2b, Mir3081, Trf, Gpc2, Iigp1, Carns1, Irx2, Ptpmt1, Cpeb3, Foxj2, Gpx8,
Polr2h, Eif4e3, Gm9895, Armc10, Cetn2, Mir199a-2, Poglut1, Gtpbp4, Scml4, Dpt, Hip1, Myadml2, Traf1, Zfp964, Kidins220, Jdp2, Msl3l2, Ifi44l, Csrp3, Pi4kb, Mrps7, A330041J22Rik, Gpr156, Gstcd, Kctd16,
Ttc21b, Sf3b6, Rimklb, Abcb6, Ociad2, Spag16, Brme1, Hsd17b12, Sox4, Ldhd, Tubgcp3, Fn1, Tnfsf9, Lpcat1, Wdr54, Smim11, Dym, 9430037G07Rik, Cbx7, BC051142, Tdrd5, Barx2, Mir330, Iqgap3, Efl1,
Gfus, Faap100, Rpf2, Nipal3, Uqcc1, Bid, Haus2, 9530080O11Rik, Slc26a11, Spag1, Mark1, Capns1, B3gnt7, Cbr3, Hjv, Bsn, Prrt4, Gmds, Helz, Akt3, Tmem14a, Glrb, Elac2, Cbarp, Gm5878,
Tnrc6c, Brf2, Gphr, Haspin, LTO1, C130074G19Rik, Mycbpap, Antkmt, Commd10, Phf11b, Gm5134, Nup37, Pbx2, Prr13, Mxi1, Areg, H2ac12, Mtrf1, Ift20, Rap1gap, Lgr6, Cask, Zfp229, Cenatac, Nmt2,
Twf1, Ssh2, Ehhadh, Sugp2, Gins3, Tbc1d13, Umps, 2310001H17Rik, Clec2l, Zc3h11a, Aph1c, Plaat5, Zfp454, C2cd5, Aste1, Scrn2, Magoh, Il20ra, Pcdhga10, Rps6kc1, Acaa1b, Ggnbp2, Mak, Rbm12b2, Rnaseh2b,
Ccdc57, H4c3, Snai1, Ufm1, Adra1b, Aifm3, Snhg6, Vav2, Tomm34, Sh2b3, Tmem70, Tradd, Tmem177, Fhl1, Spef2, 1700056E22Rik, Mir375, C030006K11Rik, Elapor2, Plekho2, Fzr1, Prpf40a, Pik3r3, Insrr, Ydjc,
Rbbp6, Mir34b, Ano2, Irak4, Zfp760, Mea1, Slc16a14, Fads6, Zfp65, Mad2l1, Rbfa, Sidt1, AA388235, Mcmbp, Cyp2s1, Ska3, Cib2, Tmod4, Myl6, Tafa2, Rwdd2b, Ssh1, Prokr1, Slfn9, Med25,
Cd300ld, Srebf2, Pycr1, Myo18b, Napepld, Fbxl3, Prok2, Pdzd11, Rpp25l, Jpt1, Rpa2, Bsdc1, Meis3, Tmem53, Mapk1ip1l, Mme, Lyrm2, Tatdn2, Zfp1008, D5Ertd605e, Clec5a, H2ac25, Abraxas1, Gm14169, Sat2,
Ca13, Pcdhb17, Cetn3, Kank1, Il33, Hdac11, Ppic, Vps13b, Oprk1, Srpx2, Gad2, Nnmt, Il17d, Cyp2j9, Plscr3, Pomgnt2, Nap1l5, Adgb, Rheb, Atad5, Prpf18, Paqr8, Mir5100, Zfp526, B230208H11Rik,
Dnph1, Atf7ip, Nkx6-2, Syt16, Cdk20, Tbl3, Tmed4, Rad54b, Pex5l, Cnksr1, Chst10, Srebf1, Rasgef1a, Gm6981, Ralyl, Them7, Epn2, Poc1a, Snord104, Rasl11b, Emid1, Has2, Trim11, Ajuba, Bckdha,
Rnf13, Mtrex, Frmpd1, Disp3, Prorsd1, 4930429F24Rik, Acot1, Galk2, Nmnat2, Proc, Pcgf6, Gapdh, Nek1, Uap1l1, Pcdhga6, Taf1b, Ninj1, H1f1, Nnat, Mctp2, 1500012K07Rik, Zbtb40, Gsc, Zfp248, H2bc15,
Tmem74, Lpxn, Foxred1, Shpk, Tcim, Akip1, Rfc3, Fcrl2, Zfp105, Bmper, Lrrc51, Zfp13, Exosc6, Zfp941, Tmem37, Exoc3l4, Tap1, Cavin3, Wdr46, Hscb, Prpf40b, Eif2b1, Spag6, Wdtc1, Smap2,
Myo5b, Npy2r, Pfas, Tnfrsf14, Zfp335, Drc5, Chpf, Asrgl1, Clasrp, Bub1, Fbxo43, Hsbp1, Mcm3, Ubr4, Enkd1, Akr1c14, Ehbp1, Ccs, Ccdc13, Stk4, Mir322, Arfgef3, Nars1, Tmem52, Artn,
Ube2u, Fzd1, Tedc2, Tbc1d9, Tril, Gm128, Slc6a7, Tuba8, Obi1, Pdcd2l, Rrp12, Cs, Nme4, Mycbp2, Frs2, Pura, Mir5133, Sipa1l1, Dpyd, Dhrs11, Tspyl3, Frmd8, Zkscan6, Mir2861, Oxsm,
Lims2, 2700069I18Rik, BC053749, Sstr4, Cyp4f13, Tor1b, Tub, Rab1b, Ngrn, Fry, Eda, Sephs2, Glmn, Hus1, Psmd1, Zfp933, Liat1, Met, Cspg4, Pabir2, Cyp4f39, Larp4b, Zfp81, Uty, Endod1,
Fam171b, Lrat, Zfyve28, Rtl6, Pla2r1, Ntf5, Ypel3, Syf2, Med17, Miat, 0610030E20Rik, Cactin, Cd52, Tmed1, Nanos1, Marveld2, Fgd1, AU040320, Htr1f, Oplah, Tmem129, Ciart, Rab20, Mis18bp1, B230119M05Rik,
Spta1, Rad51ap2, Itgb6, 2900097C17RIK, Tcaf1, E2f6, Adgrd1, Ncf2, Chmp2b, Map4k2, 4930556N09Rik, Jmjd1c, Rilpl2, Hoxd13, Pcdhgb2, Pex11a, Ndst2, Ankrd23, Gm19466, Heatr3, Exoc2, Exosc8, Rab3ip, BC052040, Wnt9a,
Ilf2, Mrc2, Mroh5, Map2k5, Rpf1, Pax1, 2610318N02Rik, Fbxw9, Bola1, Riok1, Amt, Snhg4, Sec61g, Tagln, Sfrp4, Tmco6, H2bc6, H2ac22, 4930555B11Rik, Kyat1, Nck1, Rab19, Mir5122, Kif22, Syt2,
Il22ra1, Sigmar1, Zfp551, Rassf6, Mir9-2, 5730409E04Rik, Scn7a, Gemin6, Ticam1, P2ry1, Ddx54, Krt18, Nhej1, Abhd17c, Arih1, Lig4, Mocos, Mcm6, Tnfrsf11b, Mettl13, Cipc, Ero1b, Chrna3, Map7d3, Pcca,
Pskh1, Tmem50b, Chchd3, Ankrd27, Cep162, A930015D03Rik, Nek5, Gca, H2-D1, Ror2, Rora, Pm20d1, Ephb3, Coq7, Irf4, Vgll2, Cd86, 2610005L07Rik, Arid3a, Pdrg1, Pax3, Usp25, Zfp455, Gmeb2, Nme6, Eri3,
Hoxd3os1, Grik2, Brms1, Atp2c1, Macrod1, Mpzl3, Romo1, Gfra2, Btc, 2810408I11Rik, Nkx3-2, Uchl1, Fam184a, Zbtb44, Mx2, Adgrl4, Mtx3, Galc, Mrpl32, Zfp768, Tspan31, 4632415L05Rik, Efhc2, P3h2, Rtkn2,
Atp6v1a, Vrk3, Flywch2, Otud5, Nsun6, Setmar, Copg1, Tceal6, Lsamp, Carinh, Eloc, Gse1, Znhit3, Lypla2, Samd10, Esr1, 6430562O15Rik, Srpx, Ccdc68, H2bc12, Prob1, Copg2, Dcxr, 4931440J10Rik, Fnip2,
Irf6, Pacc1, Optn, Nrp, Prxl2a, Tmem8b, Prelid3a, Utp25, Comtd1, Phf7, Rps6ka1, Pbdc1, Mir26a-1, Vps18, Dpm1, Actr3b, Lingo2, Pramel12, Mcoln1, Nhsl2, Pamr1, Cage1, Pcdhgb6, Il1r1, Zfp14, Zfp607a,
Tcf20, Osgep, Rsph9, Dnaja2, Riok3, Brd4, Cfap210, Zfp689, Smcr8, Imp3, Pdgfrb, Rrp1b, Odf2l, Pcdhga11, Mdga1, Glis1, D230030E09Rik, Rnf31, Gsap, Slc52a2, E130304I02Rik, Caskin2, Nkapl, Itga2, Atp5mj,
Trim9, Cr2, Dph2, Snrnp27, Ddit4, Usp40, Klhl29, Exoc4, Ankef1, 1700065D16Rik, Cep164, Sh3pxd2a, Nbn, Mospd1, Lvrn, Fmnl1, Ing4, Tbx1, Psma5, Gins1, Pyroxd1, Ubiad1, Ric3, Hnrnpab, Per3,
Actr1a, Cerkl, Tlr2, Mgl2, Zfp9, Slc38a9, Sult4a1, Kbtbd6, Gm3604, H2ax, Tfb1m, Mrpl47, Flcn, Cfap45, Lcp2, Rims4, Decr2, Gnptab, Cenpt, Mrpl3, 2410006H16Rik, Cdc37, Pawr, Spire2, Arl2,
Ccdc174, Fam89a, Zfp133-ps, Top2b, Nifk, Ggact, Ddx50, Cyb5r2, 4931419H13Rik, Isg20, Onecut3, Idi1, Fam161b, Helz2, Snx17, Arid3c, 4933405D12Rik, Cdc6, Fgd3, Mre11a, Wac, Mir675, 1700028I16Rik, Tubb2a, Pfkp,
Pik3ap1, Abcg3, Spata6l, Aprt, Cmss1, Tamm41, Frem2, Ucp1, Zfr2, Akap8l, Zdhhc7, Galnt3, Nudt14, Iftap, Slc29a1, Amer1, Trp53bp1, Mterf4, Ube3b, Pstpip2, Sh3bp4, Hfm1, FUT10, 0610039K10Rik, Uba2,
Slc28a2, Bhlha15, Alox12, Ca12, Art4, Acot2, Tmt1a, Efemp1, 4732416N19Rik, Shisal2a, Tmem179, Golim4, Rttn, Ska2, Pde7b, Ino80b, Tubb3, Ercc5, Snhg7, Sgo2b, Snrpg, Lum, Tmprss2, Hspbp1, Zfp54,
Kcns1, Tmem120a, Mgst1, Rint1, AV051173, Tspyl2, Dcps, 6030498E09Rik, Shisa5, 1700101I11Rik, Gpr176, Bloc1s3, Dnajb6, Mettl28, Tmed8, Scyl2, Zfp111, Lrriq1, Art5, Rdh11, Sobp, Ogfod3, Kbtbd7, Cfdp1, Irf2bp1,
Tcaf2, Cdkal1, Tefm, Ano3, 4930568G15Rik, Fads2, B4galnt2, Lyrm4, Kcnn1, 2610524H06Rik, Zfp938, Tmem119, Grp, Kcnh5, Tbxa2r, Psmc5, Abt1, Poglut2, Whamm, Abca9, Arl6, Moxd1, Adam22, Dnai3, Stat2,
Mppe1, Rbm43, Psmd6, Ascc2, Itga8, Rarres1, Cnst, Pla2g15, Adra2b, Inppl1, Accs, 1700030J22Rik, Ccdc160, Mak16, Thoc5, Tex26, Dhx38, Tnip1, AI467606, Mirlet7i, Tprkb, Noazfp, Ddhd2, Armc6, Slc52a3,
Mpi, Thbs2, Snhg17, Usp15, Ppm1e, Cyp20a1, 2610035D17Rik, Cnr1, Nap1l3, Sec14l2, Fstl3, Reps1, Pmaip1, Samd14, Aim2, Tmem121b, D430041D05Rik, Cse1l, Nek8, Tox4, Ncapd2, Rhpn1, Myl12b, Cbr4, Zfp82,
Cp, Cenpu, Chd6, Col11a1, Syngr3, H2bc11, Selenop, Snai3, Nfxl1, Bvht, Nmb, Cfap299, Vezt, Hey1, Ppp6r3, Gprc5c, Rnf113a1, Hint3, C1qtnf2, Surf2, Akr1e1, Cfap36, Pde8b, Cyb5b, H4c1,
Apmap, Tmub1, Ppp1r16a, Ucp3, Dagla, Nipal2, Dock9, Peg12, Oprd1, Lrtm2, Tmx1, Ppp6r1, AU022754, D17H6S53E, Tmem50a, Drd1, Atp6v1h, Rsu1, Abcc9, Smim7, Pif1, Synpo2l, Manea, Dcun1d2, Snx19,
Chlsn, 2810021J22Rik, Map2k3os, Tmem97, Ly75, Ypel1, Plcb3, Dhodh, Mrpl19, Hcrtr2, S100a16, Ptgs2, Nqo1, Casp8ap2, Ccdc28b, Arl6ip4, BC051628, Inpp5b, Tacc3, Ptgis, Usp44, Naip5, Dera, Zfp334, Sash3,
Rmnd5b, Aire, Olfml2b, Srprb, Ppp1r10, Kcnj6, Pigo, Fibcd1, Kcnt1, Cstpp1, Prcc, Deup1, Csf2rb2, A830018L16Rik, Shank3, Zfp385b, Map2, Bcor, Pwp2, Phf19, Trdnos, Pnma1, Gabarapl1, Aptx, Nalf1,
Mtcp1, Tlx3, Zfp661, Flrt3, Gpt2, Atosa, Angptl4, Mst1r, Eaf2, Capn5, Bmp8b, Paqr9, Rangap1, Kif11, Polh, Creb3l2, Bst2, Trex1, Gm6034, Polr2e, 4930523C07Rik, Mmp19, Tmem43, Prmt7, Fut9,
Stard5, Adam12, Pdha1, Pde12, Nol10, Tmem117, Dlgap3, Hccs, Trappc3, Snx32, Pcgf1, Ubash3b, Emc9, Slc33a2, Npr2, Mir207, Rbm44, Ap3m1, Edc3, Magohb, Prox2, BC031361, Iqcb1, Rps6ka4, Pdzd4,
Rad51ap1, Hykk, Sh3bgrl2, Cyp4v3, Adamts5, Pcyt2, Mtif3, Mrps5, Batf2, Ntaq1, Jakmip3, Tmem130, Gmppb, Epm2a, Mfap1b, Rab32, H2-L, Elf4, Htatip2, Snrnp70, H2ac21, Zfp354a, Zbtb14, Anxa2, Rab5c,
Atoh7, Vwa2, Gpr37, Pxmp2, Atf7, Ldaf1, Vasp, Ppp2r5e, Thoc6, 3110040N11Rik, Wrap73, Loxl2, Tmem243, Rsph3b, Bbs12, Usp10, Yju2, Scnn1g, Sbno1, Lhpp, Tnfrsf13c, 4930429B21Rik, Zfp92, Ust, Rnls,
Madd, Mlph, Cep192, Naip2, Ttc5, Tspan14, Trpm3, Mbip, Plekhh3, Sult5a1, Ifit1bl2, Chrna4, Ndc1, Fchsd1, Nrros, Zfp764l1, Crmp1, Nr3c2, Naalad2, Slc41a2, Pitx2, Zfp457, Zmym4, Crcp, Zfp296,
H2bc14, Rsad2
